Charcot-Marie-Tooth disease recessive intermediate C
Homo sapiens, GenCC gene-disease validity submissions

Identifier: MONDO:0014154

Genes (1):
- PLEKHG5 (pleckstrin homology and RhoGEF domain containing G5): moderate (autosomal recessive, Ambry Genetics); strong (autosomal recessive, Labcorp Genetics (formerly Invitae)) PMID:23777631; supportive (autosomal recessive, Orphanet) PMID:23777631 PMID:23844677
